# ZNF287 (zinc finger protein 287)

Organism: Homo sapiens
Source: ChEA3 tissue library, liver
Content: genes co-expressed with the factor in samples of this tissue

Co-expressed genes (300):
RP11-694I15.7, DADB-127H9.10, RPL23AP50, RP11-25L5.2, NDUFB4P9, DNM1P38, RP11-395L14.17, UGT2A2, GOLGA6L17P, AC073052.1, GYG1P2, XXBAC-BPGBPG34I8.2, RP11-478H16.1, MTND3P1, CASQ2, MROH8, DAMA-236L13.20, EXOC7P1, GCNT1P1, RP11-534I8.1, EOGT, RPL7AP60, HELT, DAZ1, AC002519.6,
RP1-102E24.6, TMEM95, RP1-200G19.1, RP11-478C6.5, IFTAP, RP11-295D4.7, UCMA, CEP63, GAPDHP45, AC105052.1, TAS2R14, RP11-490D19.8, PKD2L2, RP13-13A3.1, RP11-2H8.3, NUFIP1, CFAP141, NPIPB8, TVP23C, PIWIL2, PRAC1, SCOCP1, POM121B, DET1, PCDHGB2,
FRG1CP, OR11M1P, OR10A2, AADACL4, HAUS1P1, SPDYE8, BLOC1S4, AF165138.7, ETV7, LIPT1, AF196972.3, SCB-64M4.1, FSD1L, LLNLR-285B5.1, RP11-316J7.4, RP11-212D19.4, ZNF300, NPM1P2, USP6, TRAV41, DENND2A, AC145212.2, CTD-2616J11.11, ZBTB24, TRIM61,
ANO10, HTR7, ZNF675, TRIM68, LYPD6, DEGS1, SPDYE9, RP1-20N2.7, CTD-3148I10.9, SFT2D3, CAV3, WARS2, LL0XNC01-116E7.1, CTXN3, RP11-571M6.15, HSFY3P, VN1R20P, AC066692.3, MED28P1, EEF1AKMT3, CRYZP1, ZNF501, NUDT11, ABHD13, RBISP1,
ZNF497, GPX8, ARMCX1, P4HA2, SMYD4, TTC5, METAP1D, C8orf48, PDC, RP11-588F10.1, ASCL4, EIF5AL1, VIPAS39, RP11-316K19.3, HDC, RP11-432F4.2, AC009961.2, USB1, LRIG2, ZDHHC3, RP11-104G3.7, NSFP1, KIF3A, FKBP14, TSSK3,
HNRNPA3P9, AC017035.2, ME3, TUSC3, RP11-270B14.1, ST6GAL2, RP1-7G5.5, FIP1L1, RP5-1042K10.12, SYS1-DBNDD2, FUNDC2P4, ITGB1BP1, BAG5, RP5-1049N15.2, TCEAL7, SPACA4, TMEM216, CYB561D1, KLHL9, C14orf132, RP11-416A17.1, POGLUT2, NPRL2, MFRP, LAYN,
TRAM1L1, CCT5P2, DSTNP1, CABP2, RP11-176H8.3, NACAP5, IGFBP6, RUMY3, EXT2, KRABD4, MFAP4, PLAGL1, ANOS1, RRN3P3, TMSB15B, RP3-511B24.5, RP5-994D16.12, ADTRP, CFAP61, ARMCX5, HSF2, SERBP1P5, ZNF844, AL049758.2, ARMCX2,
RAB34, DCTN3, MB21D2, OSCP1, REXO2, RBPJL, CYCSP28, PFDN1, SNX32, CFAP184, ZNF518B, ZNF840P, CMSS1, ZFP37, P3H3, ZNF260, RP11-322D14.1, YIPF5, HSPE1-MOB4, GYG1, ZBED8L, TMED3, NIF3L1, RP11-203F10.6, TWSG1,
EFEMP2, AIRIM, RPS15AP24, NIPAL3, IFNA20P, PRELID1P3, SNCB, MTCO2P11, ANXA5, PMP22, NAA16, GNA12, ZNF670-ZNF695, RAB11FIP5, CTF1, TYRP1, WFDC10B, ZNF584, ARMC9, PRAF2, P3H4, KCTD10, AC011290.5, EIF1AD, TP53RK,
PCDHGA11, CERS5, MORN4, XXYLT1, DHX32, BNC2, PHTF2, MTND5P21, CALU, EEF1B2P7, ZNF354C, NPIPA3, GLT8D2, RP11-334A14.2, ST6GALNAC5, LRIT2, DIRC1, PTCHD3P2, PCYOX1L, ZNF177, BCL10, ZNF37CP, OTOP2, TMEM68, FKBP7,
CDC42P4, DNAJC18, MKRN2, LIAS, ATG12, KLHL20, COPS8, SAMTOR, SCG2, FAM218A, TUBA1A, RP11-5P18.1, MSANTD3, MFSD11, PIP5KL1, MOXD1, PHETA2, LINC02572, XKR8, ROM1, HSPA13, MARVELD1, PRNP, RECK, RCN2,
CCL7, TXNDC12, CTAGE15, CXXC4, NPIPA2, NCKAP5, TGIF2P1, RPL15, ANKRD49, LDHAL6EP, PCDHGA12, PIGS, HNRNPA1P61, TPBG, APH1B, RP4-799G3.1, YBX1P2, MLLT11, RPL23AP75, TLCD5, ARL2BP, LUM, FAIM2, CCDC184, RAB1A
